# Seckel syndrome 5

Organism: Rattus norvegicus
Source: Rat Genome Database disease ontology annotations
Evidence codes: ISO sequence orthology

A Seckel syndrome that has material basis in homozygous or compound heterozygous mutation in the CEP152 gene on chromosome 15q21.

Genes annotated directly (1):
- Cep152 (centrosomal protein 152): ISO from OMIM; ISO from ClinVar PMID:16199547

Identifier: DOID:0070012
Synonyms: SCKL5
Parent terms: is a Seckel syndrome
